Pathway: Porphyria Variegata (PV)
Species: Rattus norvegicus
Database: SMPDB, Enrichment Map gene sets
Identifier: SMP0000346
Note: members projected from human orthologs

Genes (14):
Alad Blvra Cox15 Cpox Fech Flvcr2 Ftmt Gusb Hmbs Hmox1 Ppox Ugt2b34l1 Urod Uros
